Organism: Mus musculus
Source: miEAA, miRPathDB GO Molecular function mature

microRNAs (5):
mmu-miR-2861, mmu-miR-135b-5p, mmu-miR-135a-5p, mmu-miR-713, mmu-miR-369-5p

microRNA set: transcription regulatory region DNA binding
